Organism: Homo sapiens
Source: ChEA3 tissue library, other lower GI
Content: genes co-expressed with the factor in samples of this tissue

Co-expressed genes (300):
CACNG2, KCNJ6, PDE10A, HLA-V, GGNBP2, PPIAL4G, FAM227A, DDTL, ZBTB25, USP8, NEMF, NPM1P30, SRRM4, ARID4B, GABPB2, SLTM, ANKRD12, MECOM, LRRD1, MGAT4C, PURA, SPINK9, PRPF38B, SRP19, ZNF793,
RBM25, PCDHA4, CDK12, IFT54, EXPH5, NAV3, GIMAP2, ZNF431, PGBD4, PPIG, PDE12, ZC3H13, SRSF11, MPV17L, FBXW7, SGK3, RP11-120B7.1, RPGR, ZNF844, SREK1, TOGARAM2, SEH1L, ZNF506, OPHN1, BNIP3P23,
RBM39, ACBD7, FBXL20, ZNF566, RNF115, KLHL6, EXOSC6, PRRG4, CASZ1, TADA2A, MTA3, ZNF461, OTUD7B, NPIPB4, KRCC1, TAF1D, AP4S1, HMGB1P44, ZNF26, SHTN1, DDX52, ATXN3, CSPG4P12, MYLK3, SH2D4A,
CTC-281F24.3, LRRFIP1, YIPF4, KIF3A, RP11-814E24.1, ARID4A, HOOK3, NEK5, SLC25A33, DNAL1, UPB1, CCDC90B, BDP1, CRYZL1, KCNJ15, KRT18P64, SFXN2, NPIPB3, MCF2L2, ZNF791, IGHVII-44-3, ZNF440, MTO1, LYRM7, ZBTB8A,
ARMC10, DDX46, PPIL6, DCDC1, ZNF234, DYNC2I1, SENP7, RAD54L2, ZNF329, CCDC122, RSPH3, ZNF70, FAM221A, RP11-4M23.7, PKNOX2, FCF1, GOSR1, STAU2, AK9, ZNF397, PLCB4, DNAJC25, ZNF382, PROSER2, CD200,
RP11-313J2.1, SLC35E3, KIR3DX1, DUSP28, MPHOSPH8, LRRC57, RP11-603B24.1, FAM76A, CTA-331F8.1, RP11-290L7.5, ZNF439, IRAK4, RSRC2, ZCCHC2, ETFBKMT, MIGA1, RP11-407N8.4, CRLF3, ST8SIA5, OPRM1, PLA2G4B, KIAA1958, KLRD1, ZNF430, CLEC4E,
TBC1D32, RP11-744O11.2, HELB, ODF2L, PRMT8, ADGRF1, RP11-84O12.2, AC073065.3, GPALPP1, GOLGA6L22, PPM1K, ZMAT1, CCT6A3P, SEC62, PNPT1, FRMD4B, SCAI, ZNF713, C10orf53, GSTO2, HCAR1, CCAR1, CEP162, PIP4K2A, ZNF891,
IFT56, ZNF486, CCT6B, ZNF257, IKZF3, AKAP5, PRRC2C, NLK, ZNF471, RIMS2, CFAP97D1, SMARCC1, ZFP42, CECR2, TMEM232, RPP14, MITD1, CTCFL, KCNA7, RP5-1000K24.2, PHYHIPL, GAS2L2, COL28A1, RGSL1, HYDIN,
RP11-1223D19.1, BBS5, PNISR, RNF168, CEP126, ZNF100, SMIM14, RP11-430C1.2, ZNF567, MEMO1, TMEM68, TSGA10, C3orf62, RP4-800M22.4, ATAD5, CENATAC, NPFFR1, PRP4K, C17orf75, ZNF790, MRPL49P1, NOSTRIN, RP11-231C14.4, UPF3B, ALG11,
NANOG, CSPP1, RPS6KA5, WDR31, AC156455.2, SCAF11, CTD-2521M24.4, CLIP1, KIF6, ZNF675, RP13-93L13.2, IFT74, IRX5, HOXB4, ZCCHC8, RETREG1, CICP27, RPS6KA2, RP11-317N8.4, MAK, MINDY2, ALMS1P1, ZNF383, C4BPA, TRAPPC2,
CA5B, EDN1, ZNHIT6, BEND7P1, ATP6AP1L, LARP1B, SRGAP3, TRPC6P1, TUBD1, SH2D3A, DCDC2, NR6A1, LEO1, TSPAN1, ZNF527, RBBP6, BRD7, ZNF562, GPC2, PRSS27, MTDH, RSKR, TBCCD1, HMGB3P5, RP11-762H8.2,
DRC8, PRKAA2, SPATA31A7, TRIM55, MLANA, ZNF432, NOM1, FAM9B, EFCAB11, MDM4, PPP1R9A, CLNK, CEP295, RP11-566K19.12, KCNJ5, PAWR, ZNF419, NAA15, SCRG1, RP11-608O8.2, HEBP2, LUC7L3, FBXO22, PYHIN1, AK7

Transcription factor: POU2AF1 (POU class 2 homeobox associating factor 1)
